# cyanocobalamin reductase (cyanide-eliminating) (NADP+) activity

Organism: Macaca mulatta
Source: Gene Ontology annotations
Aspect: molecular function
Evidence codes: IBA biological aspect of ancestor; IEA electronic annotation

Catalysis of the reaction: cob(I)alamin + hydrogen cyanide + NADP+ = cyanocob(III)alamin + H+ + NADPH.

Genes annotated directly (1):
- MMACHC (metabolism of cobalamin associated C): enables, IEA; IBA

Identifier: GO:0033787
Parent terms: is a oxidoreductase activity, acting on metal ions, NAD or NADP as acceptor
